Organism: Homo sapiens
Source: ChEA3 tissue library, ovary
Content: genes co-expressed with the factor in samples of this tissue

Co-expressed genes (300):
RPS15AP6, CTD-2509G16.3, ICE2P1, OR13C6P, AC020915.2, PCP2, PIEZO1P2, CHCHD2P8, RP11-736I10.2, AC005105.2, CHTF8P1, RP11-404K5.2, MYL12AP1, DNAJA1P4, YWHAZP7, RP11-20P5.2, BCLAF1P1, RPS20P21, RP11-561N12.1, OR2S1P, SDHCP1, RP11-438O11.1, AC109344.1, EFCAB9, LYPLA1P3,
RP11-457D20.2, THPO, AC092638.2, C11orf87, CYP4F29P, TSGA13, OR7E125P, UBE2D3P3, AL121578.7, HCG22, MTCYBP13, AC004980.9, NPM1P2, SHKBP1, MSL3, NGB, TCAM1P, RP3-486I3.4, VENTX, RP11-22C11.1, GBX1, RPS2P35, VN1R78P, NLGN4Y, ZNF285BP,
HSP90B2P, CICP13, MISO1, RP11-209M4.1, CFAP52, CTD-2007N20.1, RP11-536C10.1, TOB2P1, KRT18P26, KRT18P5, ATP5F1AP3, FYB2, OAZ3, SDCBPP3, IGHV7-56, RP11-333E13.4, OXER1, NPM1P10, SEPTIN8, NEUROG2, MVK, DCLK3, SLC2A5, TPCN1, CPLX3,
RP11-574F21.3, MKNK2, PHF7, GVQW1, RP13-347D8.7, SLC26A10P, RP11-259G18.2, RP11-179H18.5, GLCCI1, GABRA1, C2orf69, AC012454.4, CTD-2116N17.1, BRD3OS, CYP2T3P, OR2T29, MARVELD3, SFSWAP, ABC13-47656900H15.1, MVB12B, RP11-274B21.1, PPP1R11, CTC-360J11.4, GPR155, ZBTB8B,
VPS4B, CNDP1, MTCO3P12, RBM6, PPM1B, PRSS50, AC000095.12, WWOX, KRT18P58, REXO4, KHDC1, LINC00933, RP11-173M1.5, DNAJC18, CICP16, KRT18P21, RP4-718P11.1, RP5-859M6.1, RUNDC1, ERVFRD-3, PNPLA4, STON1-GTF2A1L, TRIM3, ABC12-47964100C23.1, TSEN54,
RP11-208P4.1, DEPDC4, RP11-30B1.1, RP11-252A24.2, SPATA21, BAK1P1, HOXC5, CSPG4P5, CASP16P, PCDH11X, SNRNP35, DCAF8L2, HRH3, HAUS8, RP11-788M5.3, PLCD4, ZKSCAN4, RP11-551L14.4, ZNF132, RPL3P5, HINT1P1, RP11-548K12.5, WFDC1, EXOC5P1, PUS10,
TTLL9, RPL3P12, RP11-228M15.1, PKMP2, RP11-723O4.3, RANBP1, NPM1P46, SLC17A4, SLC14A2, HNRNPCP6, HSD17B7P2, RBFOX3, PIGA, NAAA, AC111200.2, RP1-179P9.3, HMGB3P1, CTD-2410N18.5, TRBV12-3, EN2, SPACA9, IL4R, CFAP299, WDR88, CDC20B,
ADSL, TUBB2A, RBAK-RBAKDN, PTPRT, C20orf202, YWHAZP6, KRT8P20, RGS17, HENMT1, STS, RP11-797H7.1, SPATA31F2P, MTAPP2, LTB4R, HPCA, ZNF527, CSRP3, RASGEF1B, IL37, PRR25, RP11-551G24.2, FAM3B, GPR12, GPRASP2, CPSF7,
FCAMR, RP11-571F15.2, GRAPL, C19orf44, DOK1, RP13-726E6.2, PGAM2, GLP1R, PLEKHG2, MYO3A, IL5RA, EPHA10, ARMCX7P, SLC4A10, GMDS, H4C12, AC005042.2, TUBB2B, RP11-83J16.3, CSTL1, GLRX3P2, USP37, MTCO3P13, CHGB, SEZ6L2,
GET1P1, RP11-486M3.3, MAP1LC3A, VRTN, FAM131A, SLC2A3P4, RP1-47A17.1, WDR41, RP11-259G18.1, ZP3, VPS53, ICA1, AC026954.6, CER1, EFS, RP11-177C12.4, GTF2H2C, KIR3DX1, BET1, TMCO4, IP6K1, GTF2IP12, UBE2SP1, MAP6D1, BRMS1L,
POLG2, EEF1B2P3, MRAP2, SPATA2P1, CD6, NAP1L4P1, MCF2L, AC010980.2, TGFB1I1, TBCEL, GNL3LP1, AC008074.1, JAM2, AZU1, CLEC4C, DCAF17, DNAI1, CD3D, ZIC2, AL645728.1, POU5F1, NOS1AP, LAX1, PHACTR3, CD1E,
CTD-2207O23.10, DPY19L2P3, MMP25, EXO1, ATP6V1G2, WNT10B, BBS9, ZNF772, LDC1P, SSC4D, THA1P, SPRY4, INMT-MINDY4, KCTD7, ENGASE, CH17-124M20.1, ZNF76, RP11-274B21.13, RP11-318G8.1, NCKAP5, LIN28A, KLF8, RP11-169L17.3, RBMX2P3, HMGN5

Transcription factor: SP5 (Sp5 transcription factor)
